Disease: hypertrophic cardiomyopathy 27
Species: Homo sapiens
Database: Alliance of Genome Resources disease annotations
Description: A familial hypertrophic cardiomyopathy characterized by biventricular involvement and atypical distribution of hypertrophy that has material basis in homozygous or compound heterozygous mutation in the ALPK3 gene on chromosome 15q25.3.
Identifier: DOID:0061102
Synonyms: CMH27; familial hypertrophic cardiomyopathy 27
Parent terms: is a autosomal recessive disease; is a familial hypertrophic cardiomyopathy
Evidence codes: IAGP association of genotype and phenotype

Associated genes (1):
- ALPK3 (alpha kinase 3): implicated, IAGP
